MNT (MAX network transcriptional repressor)
Homo sapiens, ChEA3 tissue library, prostate

Content: genes co-expressed with the factor in samples of this tissue

Co-expressed genes (300):
PIGL, TACC2, MGRN1, MIDEAS, RP11-5A19.5, TEP1, RREB1, KMT2D, AKNA, CHFR, SMG6, VPS53, PLEKHM1P1, SLC22A20P, SYNE3, SLC27A1, GTPBP1, C15orf40, CARD14, KDM6B, DNHD1, NUTM2D, SMG1P7, LARGE1, ZNF710,
MLLT6, HIC1, RP11-252A24.2, NPIPB4, CTD-3088G3.8, DIP2C-AS1, TPCN2, CHST12, UBAP1L, KATNIP, LA16C-431H6.6, KDM4B, BBS5, MLXIP, ZZEF1, MYO15B, SGSM2, TRIM56, ACOT11, PMM2, OPA3, CRTC3, ASPG, TCF7, CATSPERG,
SHANK2, EP400, SMG1P4, METTL21A, AKAP13, NPIPA1, MLYCD, L3MBTL1, C2CD3, CICP14, RP11-192H23.4, SPACA6, RILPL2, PRR34, PHYKPL, CLUHP3, PCSK7, SLC22A5, AC004813.1, EEF2K, RRBP1, PHF21B, CIITA, VMAC, DPH1,
ZNF274, RP11-308D16.2, NUMA1, CARINH, NR4A1, BICRA, MZF1, CCDC57, PKD1P6, KIF13B, SIAE, NDEL1, LMF1, PPP1R13B, ZNF423, TBC1D3B, CACNA1C, PHLDB1, AP000347.2, LENG8, WTIP, ACAP1, OBSCN, SRRM2, PIEZO2,
SNRNP70, TSSC2, CGNL1, MC1R, ACCS, STARD9, ICOSLG, CLEC16A, BICDL2, EFCAB12, SCAND2P, CREBBP, TRPV1, ITGAX, FLCN, SCART1, SLC25A45, RIPOR3, IGSF9B, CNKSR3, CRISPLD2, ADAMTS4, PHLDB3, RP11-10O17.1, MAP3K12,
GSDMB, ZNF383, NUTM2G, GTF2IP7, KLHL29, IL17RA, SPIRE2, PKD1, FRMD4A, ARID3B, SAMD4B, DNM1P51, ZC3H7B, RAPGEF3, SMG1P1, ADGRE2, USP36, POLR2J3, CLMN, MEF2D, PNPLA7, RAI1, RP11-347C12.1, LRP1, CDHR5,
PGPEP1, IL10RA, CTC-281F24.5, MRNIP, SH3BP2, TNS1, MCF2L, ATXN1, NBPF9, ACSF3, FBXL8, GTF2IRD2, GOLGA8R, NCOR2, RGS12, SYNE1, VPS13D, RP11-188C12.2, MYO1F, PER2, ZNF814, MAPK8IP3, ENOSF1, MYO18A, CSPG4P12,
NOL3, PRKCH, KCNK6, USP49, HSF4, CLK3, DPY19L2P2, NKD1, SIK2, ARID1B, HINFP, AL136097.1, KALRN, CFLAR, SETBP1, ZBTB16, RASEF, SACK1F, ACACB, TSKU, CSAD, LTBP3, SYT7, TRANK1, SVIL,
SLC25A29, GALNS, DOCK6, CBFA2T2, TTLL3, RSKR, SNED1, CYTH1, NHSL2, NEIL1, SMG1P3, KLHL36, RNASE10, ZFP36, NUTM2B, HDAC4, CYP2D6, CREB3L1, RP11-216M21.1, PRDM11, SRCAP, LTO1, AC005077.14, CACNB2, FOSL2,
AOPEP, SPDYE2, ADAMTSL4, TNRC18, EHMT1, ZNF445, ATP6V0A1, ZNF875, ATXN3, CHD2, PROB1, GGA1, NPIPB3, ECHDC2, CYP2T1P, NICN1, ZNF609, PSMG4, SDK2, CICP27, HMCN2, NCKAP5L, CHD3, FOXK1, FARP1,
GALNT16, GATD1, RNF213, HYPK, BOC, IRS2, CLN8, ZNF277, IRGQ, RP11-452D2.2, ARMCX4, ZNF554, SLC35E3, LRRC37A3, ANKS3, MAU2, HLA-L, SLC37A2, TSPAN10, SNX29P2, KLC1, ARHGEF40, TRAPPC12, EVC, GABPB2,
ARHGAP8, PPP1R12B, TAF8, TUBGCP6, CCDC40, PEX26, AC010970.2, ALG11, LRCH3, EVL, NWD1, PLEKHO2, EGR3, CRY2, NATD1, DMWD, HECTD4, MED9, ADRA1A, IQCN, PER1, FOS, MAGI2, CSPG4P10, MECP2
